# NCF4

Organism: Homo sapiens
Source: Harmonizome dataset Pathway Commons Protein-Protein Interactions
Set type: interacting protein
Association: protein-protein associations from low-throughput or high-throughput protein-protein interaction data
Measurement: association by data aggregation

neutrophil cytosolic factor 4, 40kDa. The protein encoded by this gene is a cytosolic regulatory component of the superoxide-producing phagocyte NADPH-oxidase, a multicomponent enzyme system important for host defense. This protein is preferentially expressed in cells of myeloid lineage. It interacts primarily with neutrophil cytosolic factor 2 (NCF2/p67-phox) to form a complex with neutrophil cytosolic factor 1 (NCF1/p47-phox), which further interacts with the small G protein RAC1 and translocates to the membrane upon cell stimulation. This complex then activates flavocytochrome b, the membrane-integrated catalytic core of the enzyme system. The PX domain of this protein can bind phospholipid products of the PI(3) kinase, which suggests its role in PI(3) kinase-mediated signaling events. The phosphorylation of this protein was found to negatively regulate the enzyme activity. Alternatively spliced transcript variants encoding distinct isoforms have been observed. [provided by RefSeq, Jul 2008] (NCBI Entrez Gene Database, 4689)

Genes (90):
ABCC3, ABHD16A, ACER3, ACO2, ACTG1, ACTG2, AGR2, AIFM1, ALDOA, ANXA2, ANXA6, APRT, ARAF, ASS1, CAB39L, CAPN5, CKAP4, CKB, CLIC1, COPA, CORO1A, CTSB, CUTA, CYBA, CYBB,
DDX47, DES, EEF1G, EEF2, EIF2A, ELP6, EXOC3, FBXO32, FCGBP, FLNB, FLNC, GABARAP, GNAI2, GSTP1, HSD17B3, IGKC, IL20RA, LGALS4, MAP2K6, MLH1, MSN, MUC2, MYL6, NCF1, NCF2,
NDFIP2, NDRG1, NDUFS8, NONO, NT5C3B, PARP12, PARVA, PLPP2, PMS2, PRKCA, PRKCD, PRKDC, PTGDS, PTP4A2, PTPRH, RAC1, RAD23B, RAPGEFL1, RPS16, RPS2, RPS5, RRBP1, SEC61A1, SELENBP1, SERPINF1,
SLC25A23, SPTAN1, SQSTM1, STAP2, TAGLN, TMSB4X, TPRG1L, TRIM23, TXN, TXN2, UBC, VAMP8, VPS51, XRCC6, ZER1

Link: http://www.ncbi.nlm.nih.gov/gene/4689
